# post-translational protein targeting to membrane, translocation

Organism: Drosophila melanogaster
Source: Gene Ontology annotations
Aspect: biological process
Evidence codes: IBA biological aspect of ancestor; IGI genetic interaction; ISS sequence or structural similarity; NAS non-traceable author statement

The process in which a protein translocates through the ER membrane posttranslationally.

Genes annotated directly (3):
- Trp1 (Translocation protein 1): involved in, NAS PMID:15901661; IGI with SGD:S000006015 PMID:7957091; ISS; IBA
- Sec71 (Secretory 71): involved in, NAS PMID:15901661
- Sec63 (Secretory 63): involved in, NAS PMID:15901661

Genes annotated directly: involved in, IBA (5):
CG13426 CG8860 Sec61alpha Sec61beta Sec61gamma

Complexes and other annotated entities (1):
- SEC62-SEC63 complex: involved in, NAS PMID:15901661

Identifier: GO:0031204
Synonyms: posttranslational protein membrane targeting, translocation; posttranslational protein targeting to membrane, translocation; protein translocation during posttranslational protein targeting to membrane
Parent terms: is a intracellular protein transmembrane transport; part of post-translational protein targeting to endoplasmic reticulum membrane
